# regulation of phosphatidylcholine metabolic process

Organism: Macaca mulatta
Source: Gene Ontology annotations
Aspect: biological process
Evidence codes: IEA electronic annotation

Any process that modulates the frequency, rate or extent of phosphatidylcholine metabolic process.

Genes annotated directly (2):
- MFSD2A (MFSD2 lysolipid transporter A, lysophospholipid): involved in, IEA
- ABCA3 (ATP binding cassette subfamily A member 3): involved in, IEA

Further genes annotated to more specific terms (4):
ACSL3, APOC1, LDLR, SCARB1

Identifier: GO:0150172
Parent terms: is a regulation of phospholipid metabolic process
Regulates: regulates phosphatidylcholine metabolic process
Child terms with annotated genes: regulation of phosphatidylcholine catabolic process (3); regulation of phosphatidylcholine biosynthetic process (1)
